# positive regulation of cytoskeleton organization

Organism: Bos taurus
Source: Gene Ontology annotations
Aspect: biological process
Evidence codes: IEA electronic annotation

Any process that activates or increases the frequency, rate or extent of the formation, arrangement of constituent parts, or disassembly of cytoskeletal structures.

Genes annotated directly (3):
- FCHSD2 (FCH and double SH3 domains 2): involved in, IEA
- PFDN2 (prefoldin subunit 2): involved in, IEA
- PLXNA3 (plexin A3): involved in, IEA

Further genes annotated to more specific terms (99):
- ABL1 (ABL proto-oncogene 1, non-receptor tyrosine kinase)
- ACTN2 (actinin alpha 2)
- AKAP9 (A-kinase anchoring protein 9)
- ALOX15 (arachidonate 15-lipoxygenase)
- ANKRD53 (ankyrin repeat domain 53)
- APOA1 (apolipoprotein A1)
- ARF6 (ADP ribosylation factor 6)
- ARHGEF10 (Rho guanine nucleotide exchange factor 10)
- ARHGEF10L (Rho guanine nucleotide exchange factor 10 like)
- ARHGEF15 (Rho guanine nucleotide exchange factor 15)
- ARL2 (ADP ribosylation factor like GTPase 2)
- AURKB (aurora kinase B)
- BAIAP2 (BAR/IMD domain containing adaptor protein 2)
- BAIAP2L1 (BAR/IMD domain containing adaptor protein 2 like 1)
- BAIAP2L2 (BAR/IMD domain containing adaptor protein 2 like 2)
- BMP10 (bone morphogenetic protein 10)
- CCDC15 (coiled-coil domain containing 15)
- CCDC88A (coiled-coil domain containing 88A)
- CCL11 (chemokine (C-C motif) ligand 11)
- CCL26 (C-C motif chemokine ligand 26)
- CDC42EP1 (CDC42 effector protein 1)
- CDC42EP2 (CDC42 effector protein 2)
- CDC42EP4 (CDC42 effector protein 4)
- CDC42EP5 (CDC42 effector protein 5)
- CDK5R1 (cyclin dependent kinase 5 regulatory subunit 1)
- CEP120 (centrosomal protein 120)
- CEP295 (centrosomal protein 295)
- CFL2 (cofilin 2)
- CKAP5 (cytoskeleton associated protein 5)
- CRACD (capping protein inhibiting regulator of actin dynamics)
- CSF3 (colony stimulating factor 3)
- CYFIP1 (cytoplasmic FMR1 interacting protein 1)
- DRG1 (developmentally regulated GTP binding protein 1)
- DSTN (destrin, actin depolymerizing factor)
- DYNC1H1 (dynein cytoplasmic 1 heavy chain 1)
- E1BHJ0
- EDN1 (endothelin 1)
- EPHA1 (EPH receptor A1)
- EVL (Enah/Vasp-like)
- F2RL1 (F2R like trypsin receptor 1)
- FER (FER tyrosine kinase)
- FHOD1 (formin homology 2 domain containing 1)
- GIT1 (GIT ArfGAP 1)
- GSN (gelsolin)
- HSPA1A (heat shock protein family A (Hsp70) member 1A)
- ITGB1BP1 (integrin subunit beta 1 binding protein 1)
- KATNB1 (katanin regulatory subunit B1)
- LIMA1 (LIM domain and actin binding 1)
- LIMK1 (LIM domain kinase 1)
- LPAR1 (lysophosphatidic acid receptor 1)
- MAPK15 (mitogen-activated protein kinase 15)
- MYOC (myocilin)
- NAV3 (neuron navigator 3)
- NCK1 (NCK adaptor protein 1)
- NCKAP1 (NCK associated protein 1)
- NCKAP1L (NCK associated protein 1 like)
- NF2 (NF2, moesin-ezrin-radixin like (MERLIN) tumor suppressor)
- NRP1 (neuropilin 1)
- NUP62 (nucleoporin 62)
- PAK1 (p21 (RAC1) activated kinase 1)
- PDXP (pyridoxal phosphatase)
- PFN1 (profilin 1)
- PFN2 (profilin 2)
- PFN3 (profilin 3)
- PLEK (pleckstrin)
- PLK4 (polo like kinase 4)
- POC1B (POC1 centriolar protein B)
- PPM1E (protein phosphatase, Mg2+/Mn2+ dependent 1E)
- PPM1F (protein phosphatase, Mg2+/Mn2+ dependent 1F)
- PPP1R35 (protein phosphatase 1 regulatory subunit 35)
- PRKCE (protein kinase C epsilon)
- PROX1 (prospero homeobox 1)
- PTK2B (protein tyrosine kinase 2 beta)
- PYCARD (PYD and CARD domain containing)
- RAC1 (Rac family small GTPase 1)
- RHOC (ras homolog family member C)
- ROCK2 (Rho associated coiled-coil containing protein kinase 2)
- S100A10 (S100 calcium binding protein A10)
- SASS6 (SAS-6 centriolar assembly protein)
- SCIN (scinderin)
- SERPINF2 (serpin family F member 2)
- SFRP1 (secreted frizzled related protein 1)
- SLAIN2 (SLAIN motif family member 2)
- SORBS3 (sorbin and SH3 domain containing 3)
- SPAG5 (sperm associated antigen 5)
- SPAST (spastin)
- STIL (STIL centriolar assembly protein)
- SWAP70 (switching B cell complex subunit SWAP70)
- SYNPO (synaptopodin)
- SYNPO2L (synaptopodin 2 like)
- TOGARAM1 (TOG array regulator of axonemal microtubules 1)
- VASP (vasodilator stimulated phosphoprotein)
- VIL1 (villin 1)
- VPS4B (vacuolar protein sorting 4 homolog B)
- WASF1 (WASP family member 1)
- WASF2 (WASP family member 2)
- WASF3 (WASP family member 3)
- WHAMM (WASP homolog associated with actin, golgi membranes and microtubules)
- WNT4 (Wnt family member 4)

Identifier: GO:0051495
Synonyms: positive regulation of cytoskeleton organisation; up regulation of cytoskeleton organization; up-regulation of cytoskeleton organization; upregulation of cytoskeleton organization
Parent terms: is a positive regulation of organelle organization; is a regulation of cytoskeleton organization
Regulates: positively regulates cytoskeleton organization
Child terms with annotated genes: positive regulation of actin filament depolymerization (7); positive regulation of actin filament polymerization (22); positive regulation of microtubule polymerization or depolymerization (15); positive regulation of actin filament bundle assembly (36); positive regulation of centriole replication (10); positive regulation of actin nucleation (8); positive regulation of sarcomere organization (3); positive regulation of spindle assembly (3)
